Organism: Homo sapiens
Source: Harmonizome dataset GeneSigDB Published Gene Signatures
Set type: PubMedID
Association: gene-PubMedID associations by PubMedID of publication reporting gene signature
Measurement: association by data aggregation

Genes (172):
ACOT13, ACOT8, ACYP1, AIM2, ANXA2, ANXA6, AP3S1, ARL6IP5, ARNT2, ARPC1B, ATP1B1, ATP2C1, ATP5F1A, ATP5MC3, ATP6V1A, ATP8A1, BARD1, BATF, BOLA2, BUB1B, CADM1, CAV1, CCNA2, CCNB1, CCNB2,
CD3D, CD47, CD99, CDK11A, CDK13, CDKN3, CEBPA, CENPF, CEP164, CETN3, CHMP2A, CORO1A, DAAM1, DHCR24, DLG3, DLGAP5, DOK5, DST, DYNLL1, EMP1, ETFA, ETS1, EXTL2, FAS, FGFR1,
FHL2, FOXM1, FST, FZD6, GALK2, GATD3, GCHFR, GLB1, GSTZ1, H4C15, HDAC1, HINT1, HMGB2, HMGN4, HPGDS, ICMT, IDH1, IFI16, IFNAR2, IL2RA, ING1, IRF4, ISG15, ISG20, JAK3,
KCNN4, KIF11, KIF14, KIF2C, LDLRAD4, LPCAT4, LSM2, MAD2L1, MCM3, MED24, MKI67, MRPS12, MSC, MSX1, MTX2, MYB, MYCBP, MYCN, MYL6B, MYO1D, NDUFAF1, NEDD4, NME1, NMI, NOMO1,
OAS2, PARM1, PARP1, PARP3, PAWR, PCLAF, PCNA, PDCD10, PDE8B, PLD1, PLK1, PMS1, POLR2E, POLR2H, POU4F1, PPIB, PPID, PPP1CA, PPP1CC, PRDX1, PRDX4, PSMB2, PTHLH, PTPRJ, PTPRM,
PTPRN2, PTTG1, RASA1, RBBP4, RECQL, RFC3, RFC4, RGS13, RLN2, RPA1, SAP30, SCCPDH, SELL, SGCE, SLC25A46, SMARCA2, SORT1, SP1, SRPK1, SSTR2, STAT1, SYT11, TFAP2A, TFCP2, TFDP1,
TFRC, TK1, TMED3, TMEM259, TOP2A, TPX2, TRAFD1, TRAPPC12, TRIB1, TRIB2, TTK, TUBB, TYMS, UBA52, UBE2C, UST, UTP25, VAMP5, VBP1, WWTR1, ZNF80, ZWINT

Gene set: 15471956-Table2
Study: PMID:15471956
Link: http://genesigdb.org/genesigdb/signaturedetail.jsp?signatureId=15471956-Table2
